Set: LINC02679
Species: Homo sapiens
Database: Enrichr library lncHUB lncRNA Co-Expression
Set type: genes whose expression correlates most with the named gene across public RNA-seq samples
Resource: https://amp.pharm.mssm.edu/lnchub/

Genes (100):
ABCA3 ANKRD61 ARHGAP5 ASH1L ATP8A1 B3GALT2 BRDT BRWD1 CDKL2 CEP350 CHD7 CIBAR1 CXXC4 DDHD1 DICER1 DMTF1 DNAH14 EBLN2 EXPH5 FANCM FOXP2 FRA10AC1 GCNT7 GDAP2 GLIPR1L1
GLS GPR52 H2AC1 H2BC1 HIPK3 HOOK3 IRAK1BP1 KHDRBS2 KIAA1328 KLHL28 KPNA5 LGSN LIMCH1 LRP2BP MBD5 MBIP MIPOL1 MTMR7 NF1 NHLRC2 NYAP2 OCLM OR2J2 PCLO PELI2
POU5F2 POU6F2 PPP1R9A PPP4R2 PROX2 PTP4A1 QSER1 RALGAPA1 RBM12B RGS17 RO60 SFTPA1 SFTPA2 SLC15A5 SLC36A4 SLC44A5 SLFNL1 SMAD9 SPDYE1 SPDYE5 TACR3 TAPT1 TAS2R13 TAS2R19 TAS2R20
TAS2R30 TAS2R31 TAS2R46 TAS2R50 TOGARAM1 TOR1AIP2 UBE2W UTP20 VPS13C WNT16 WSB1 ZBTB37 ZBTB41 ZDHHC21 ZNF124 ZNF236 ZNF26 ZNF281 ZNF506 ZNF655 ZNF678 ZNF717 ZNF891 ZRANB2 ZSCAN30
